Organism: Sus scrofa
Source: Gene Ontology annotations
Aspect: cellular component
Evidence codes: IEA electronic annotation

Genes annotated directly (1):
- MAD1L1 (mitotic arrest deficient 1 like 1): part of, IEA

GO term: MAD1 complex
A protein complex involved in the assembly of the mitotic checkpoint complex that in turn inhibits the anaphase promoting complex/cyclosome (APC/C).
Identifier: GO:1990706
Synonyms: MAD1 homodimer
Parent terms: is a protein-containing complex
